Organism: Macaca mulatta
Source: Gene Ontology annotations
Aspect: biological process
Evidence codes: IBA biological aspect of ancestor; IEA electronic annotation

Genes annotated directly (3):
- MAPKAPK2 (MAPK activated protein kinase 2): involved in, IBA; IEA
- TLR2 (toll like receptor 2): involved in, IBA; IEA
- TLR9 (toll like receptor 9): involved in, IBA; IEA

Genes annotated directly: involved in, IEA (11):
BCL10 LY96 MAPKAPK3 NXPE3 PLCG2 RPS6KA3 TICAM1 TLR3 TLR4 TRAF3 UNC93B1

Genes annotated directly: involved in, IBA (5):
- TLR8 (toll like receptor 8)
- LRRC19 (leucine rich repeat containing 19)
- CMTM7 (CKLF like MARVEL transmembrane domain containing 7)
- TLR7 (toll like receptor 7)
- TIFAB (TIFA inhibitor)

Genes annotated directly: involved in, IEA; IBA (4):
TLR1, TLR10, TLR5, TLR6

Further genes annotated to more specific terms (11):
CD274, CD300LF, IRF3, MYD88, PRKCE, RAB11FIP2, RELA, SCIMP, TICAM2, TIRAP, TNIP3

GO term: toll-like receptor signaling pathway
The series of molecular signals initiated by a ligand binding to a toll-like receptor of a target cell. Toll-like receptors directly bind pattern motifs from a variety of microbial sources to initiate an innate immune response.
Identifier: GO:0002224
Synonyms: TLR signaling pathway; toll-like receptor signalling pathway
Parent terms: is a pattern recognition receptor signaling pathway
Child terms with annotated genes: MyD88-dependent toll-like receptor signaling pathway (4); MyD88-independent toll-like receptor signaling pathway (10); TIRAP-dependent toll-like receptor signaling pathway (1); toll-like receptor TLR1:TLR2 signaling pathway (4); toll-like receptor TLR6:TLR2 signaling pathway (4)
